Organism: Rattus norvegicus
Source: Alliance of Genome Resources disease annotations
Evidence codes: IEA electronic annotation

Associated genes (3):
- Ddhd2 (DDHD domain containing 2): implicated via orthology, IEA based on DDL1 (Sce)
- Ddhd1 (DDHD domain containing 1): implicated via orthology, IEA based on DDHD1 (Hsa), DDL1 (Sce)
- Sec23ip (SEC23 interacting protein): implicated via orthology, IEA based on DDL1 (Sce)

Disease: hereditary spastic paraplegia 28
A hereditary spastic paraplegia that has material basis in mutation in the DDHD1 gene on chromosome 14q22.
Identifier: DOID:0110779
Synonyms: autosomal recessive spastic paraplegia 28; autosomal recessive spastic paraplegia type 28; SPG28
Parent terms: is a autosomal recessive disease; is a hereditary spastic paraplegia
